zeaxanthin biosynthetic process
Xenopus tropicalis, Gene Ontology annotations

The chemical reactions and pathways resulting in the formation of zeaxanthin.

Identifier: GO:1901827
Synonyms: zeaxanthin anabolism; zeaxanthin biosynthesis; zeaxanthin formation; zeaxanthin synthesis
Parent terms: is a xanthophyll biosynthetic process
Aspect: biological process
Evidence codes: IBA biological aspect of ancestor

Genes annotated directly (1):
- rpe65 (retinal pigment epithelium-specific protein 65kDa): involved in, IBA
